Organism: Bos taurus
Source: Gene Ontology annotations
Aspect: cellular component
Evidence codes: IEA electronic annotation; ISS sequence or structural similarity

Genes annotated directly (5):
- CALR (calreticulin): located in, ISS; IEA
- MANF (mesencephalic astrocyte derived neurotrophic factor): located in, ISS; IEA
- HSP90B1 (heat shock protein 90 beta family member 1): located in, ISS; IEA
- CALU (calumenin): located in, IEA
- SRL (sarcalumenin): located in, IEA

GO term: sarcoplasmic reticulum lumen
The volume enclosed by the membranes of the sarcoplasmic reticulum.
Identifier: GO:0033018
Parent terms: is a endoplasmic reticulum lumen; part of sarcoplasmic reticulum
